Indri indri: curated Gene Ontology annotations
Source: UniProt-GOA
Evidence codes: ISS sequence or structural similarity

mitochondrial inner membrane (cellular component, GO:0005743)
- MT-CYB (Cytochrome b): located in, ISS
